# protein localization involved in establishment of planar polarity (GO:0090251)

Organism: Homo sapiens
Source: miEAA, GO Annotations indirect mature

microRNAs (23):
hsa-miR-1224-3p, hsa-miR-1234-3p, hsa-miR-125a-3p, hsa-miR-150-5p, hsa-miR-3663-5p, hsa-miR-371a-5p, hsa-miR-371b-5p, hsa-miR-372-5p, hsa-miR-373-5p, hsa-miR-378a-5p, hsa-miR-3934-5p, hsa-miR-6131, hsa-miR-615-3p, hsa-miR-616-5p, hsa-miR-640, hsa-miR-6778-3p, hsa-miR-6790-3p, hsa-miR-6821-3p, hsa-miR-6843-3p, hsa-miR-6848-3p, hsa-miR-7107-5p, hsa-miR-764, hsa-miR-92a-3p
